Organism: Xenopus tropicalis
Source: Alliance of Genome Resources disease annotations
Evidence codes: IEA electronic annotation

Associated genes (1):
- col10a1 (collagen, type X, alpha 1): implicated via orthology, IEA based on COL10A1 (Hsa), Col10a1 (Mmu)

Disease: Schmid metaphyseal chondrodysplasia
A metaphyseal dysplasia that results in dwarfism and bowed legs.
Identifier: DOID:0080021
Synonyms: COL10A1-RELATED CONDITION; COL10A1-RELATED DISORDERS; dwarfism, Schmid metaphyseal chondrodysplasia; Japanese type spondylometaphyseal dysplasia; MCDS; METAPHYSEAL CHONDRODYSPLASIA, SCHMID TYPE
Parent terms: is a metaphyseal dysplasia; is a Metaphyseal Chondrodysplasia
